Organism: Homo sapiens
Source: miEAA, GO Annotations indirect mature

microRNAs (1229):
hsa-miR-4284, hsa-miR-4509, hsa-let-7c-5p, hsa-miR-197-3p, hsa-miR-155-5p, hsa-miR-605-5p, hsa-miR-548x-5p, hsa-miR-200c-3p, hsa-miR-494-3p, hsa-miR-1304-3p, hsa-miR-3666, hsa-miR-484, hsa-miR-622, hsa-miR-4648, hsa-miR-4795-5p, hsa-miR-548n, hsa-miR-5196-3p, hsa-miR-4441, hsa-miR-603, hsa-miR-486-3p, hsa-let-7a-5p, hsa-miR-214-3p, hsa-miR-4276, hsa-miR-615-5p, hsa-miR-4714-3p,
hsa-miR-6859-5p, hsa-miR-6774-5p, hsa-miR-548u, hsa-miR-3678-3p, hsa-miR-151b, hsa-miR-4423-3p, hsa-miR-8076, hsa-miR-4659a-5p, hsa-miR-92a-3p, hsa-miR-6845-3p, hsa-miR-373-5p, hsa-miR-887-5p, hsa-miR-7704, hsa-miR-4725-3p, hsa-miR-148a-3p, hsa-miR-6890-5p, hsa-miR-940, hsa-miR-4438, hsa-miR-6832-3p, hsa-miR-449c-5p, hsa-miR-6807-5p, hsa-miR-5699-3p, hsa-miR-6754-5p, hsa-miR-3125, hsa-miR-186-5p,
hsa-miR-6763-5p, hsa-miR-4721, hsa-miR-3166, hsa-miR-615-3p, hsa-miR-1343-5p, hsa-miR-6833-3p, hsa-miR-373-3p, hsa-miR-1185-1-3p, hsa-miR-6868-3p, hsa-miR-300, hsa-miR-4777-5p, hsa-miR-196a-5p, hsa-miR-4738-5p, hsa-let-7g-3p, hsa-miR-3160-3p, hsa-miR-137-3p, hsa-miR-424-5p, hsa-miR-8485, hsa-miR-184, hsa-miR-939-5p, hsa-miR-4644, hsa-miR-4425, hsa-miR-3152-5p, hsa-miR-208b-3p, hsa-miR-642b-3p,
hsa-miR-4311, hsa-miR-645, hsa-miR-3934-5p, hsa-miR-6126, hsa-miR-370-3p, hsa-miR-4310, hsa-miR-4452, hsa-miR-6877-5p, hsa-miR-4700-3p, hsa-miR-6790-5p, hsa-miR-509-5p, hsa-miR-7162-3p, hsa-miR-128-2-5p, hsa-miR-548ap-5p, hsa-miR-518e-5p, hsa-miR-1293, hsa-miR-6885-5p, hsa-miR-3180-3p, hsa-miR-6862-3p, hsa-miR-323a-3p, hsa-miR-4717-3p, hsa-miR-221-3p, hsa-miR-4767, hsa-miR-663b, hsa-miR-548au-5p,
hsa-miR-3919, hsa-miR-548e-3p, hsa-miR-519d-5p, hsa-miR-3190-3p, hsa-miR-1257, hsa-miR-3692-3p, hsa-miR-6768-3p, hsa-miR-6762-5p, hsa-miR-7154-5p, hsa-miR-466, hsa-miR-6077, hsa-miR-3714, hsa-miR-4701-5p, hsa-miR-4782-5p, hsa-miR-6842-5p, hsa-miR-365a-5p, hsa-miR-874-3p, hsa-miR-3142, hsa-miR-655-5p, hsa-miR-143-5p, hsa-miR-548aj-5p, hsa-miR-1263, hsa-miR-4778-5p, hsa-miR-5197-3p, hsa-miR-519a-3p,
hsa-miR-6795-5p, hsa-miR-411-5p, hsa-miR-451b, hsa-miR-548j-5p, hsa-miR-148a-5p, hsa-miR-4799-5p, hsa-miR-4510, hsa-miR-24-3p, hsa-miR-5006-3p, hsa-miR-299-5p, hsa-miR-193a-5p, hsa-miR-518f-5p, hsa-miR-489-3p, hsa-miR-6888-5p, hsa-miR-130b-3p, hsa-miR-6753-3p, hsa-miR-6852-3p, hsa-miR-141-3p, hsa-miR-7110-5p, hsa-miR-372-3p, hsa-miR-379-5p, hsa-miR-6736-5p, hsa-miR-4491, hsa-miR-15a-5p, hsa-miR-4773,
hsa-miR-5699-5p, hsa-miR-892c-5p, hsa-miR-6848-3p, hsa-miR-4652-3p, hsa-miR-6785-5p, hsa-miR-660-3p, hsa-miR-6883-5p, hsa-miR-7846-3p, hsa-miR-6862-5p, hsa-miR-574-5p, hsa-miR-455-3p, hsa-miR-146a-3p, hsa-miR-147a, hsa-miR-193b-3p, hsa-miR-3157-5p, hsa-miR-1228-3p, hsa-miR-4534, hsa-miR-6752-3p, hsa-miR-500b-3p, hsa-miR-4638-3p, hsa-miR-2861, hsa-miR-1307-3p, hsa-miR-3170, hsa-miR-513b-3p, hsa-miR-6821-3p,
hsa-miR-1303, hsa-miR-6796-5p, hsa-miR-520h, hsa-miR-4289, hsa-miR-6880-5p, hsa-miR-340-3p, hsa-miR-181d-5p, hsa-miR-5581-3p, hsa-miR-4299, hsa-miR-34a-3p, hsa-miR-1226-5p, hsa-miR-6516-5p, hsa-miR-20b-5p, hsa-miR-548ah-3p, hsa-miR-367-3p, hsa-miR-4430, hsa-miR-302b-5p, hsa-miR-6809-3p, hsa-miR-6793-3p, hsa-miR-4268, hsa-miR-135a-3p, hsa-miR-3650, hsa-miR-511-3p, hsa-miR-6086, hsa-miR-526b-3p,
hsa-miR-149-3p, hsa-miR-4483, hsa-miR-3613-3p, hsa-miR-6750-5p, hsa-miR-2467-5p, hsa-miR-6835-5p, hsa-miR-6748-5p, hsa-miR-6871-5p, hsa-miR-6792-5p, hsa-miR-200b-3p, hsa-miR-7109-5p, hsa-miR-19b-3p, hsa-miR-6783-5p, hsa-miR-5681a, hsa-miR-497-5p, hsa-miR-4768-3p, hsa-miR-7157-5p, hsa-miR-1299, hsa-miR-548z, hsa-miR-4457, hsa-miR-6090, hsa-miR-3664-3p, hsa-miR-6891-5p, hsa-miR-3187-5p, hsa-let-7c-3p,
hsa-miR-3150a-3p, hsa-miR-186-3p, hsa-miR-92b-3p, hsa-miR-1-3p, hsa-miR-548ad-5p, hsa-miR-5589-3p, hsa-miR-6834-5p, hsa-miR-4781-3p, hsa-miR-1-5p, hsa-miR-6853-5p, hsa-miR-215-3p, hsa-miR-6508-3p, hsa-miR-340-5p, hsa-miR-219b-3p, hsa-miR-524-5p, hsa-miR-409-3p, hsa-miR-3620-3p, hsa-miR-937-5p, hsa-miR-4726-3p, hsa-miR-335-5p, hsa-miR-3169, hsa-miR-3910, hsa-miR-548d-3p, hsa-miR-4467, hsa-miR-29b-3p,
hsa-miR-487a-3p, hsa-miR-1253, hsa-let-7d-5p, hsa-miR-4632-5p, hsa-miR-199a-3p, hsa-miR-5695, hsa-miR-425-5p, hsa-miR-202-3p, hsa-miR-920, hsa-miR-3689c, hsa-miR-6791-5p, hsa-miR-5703, hsa-miR-5584-5p, hsa-miR-4536-5p, hsa-miR-6779-5p, hsa-miR-548aj-3p, hsa-miR-1249-5p, hsa-miR-543, hsa-miR-510-5p, hsa-miR-653-5p, hsa-miR-6739-5p, hsa-miR-6500-5p, hsa-miR-548t-3p, hsa-miR-21-3p, hsa-miR-4528,
hsa-miR-6130, hsa-miR-6806-3p, hsa-miR-324-3p, hsa-miR-891a-3p, hsa-miR-7113-5p, hsa-miR-6790-3p, hsa-miR-6833-5p, hsa-miR-4659a-3p, hsa-miR-548aq-5p, hsa-miR-7111-5p, hsa-miR-4451, hsa-miR-6751-5p, hsa-miR-520d-3p, hsa-miR-196b-5p, hsa-miR-34c-5p, hsa-miR-548ay-3p, hsa-miR-4717-5p, hsa-miR-5587-5p, hsa-miR-6748-3p, hsa-miR-4784, hsa-miR-4764-5p, hsa-miR-183-5p, hsa-miR-6752-5p, hsa-miR-4465, hsa-miR-192-3p,
hsa-miR-6501-3p, hsa-miR-548e-5p, hsa-miR-4741, hsa-miR-1206, hsa-miR-4739, hsa-miR-429, hsa-miR-4743-3p, hsa-miR-513a-3p, hsa-miR-6893-5p, hsa-miR-518c-3p, hsa-miR-329-3p, hsa-miR-214-5p, hsa-miR-526a-5p, hsa-miR-151a-3p, hsa-miR-27b-3p, hsa-miR-504-3p, hsa-miR-7843-5p, hsa-miR-6865-3p, hsa-miR-382-3p, hsa-miR-548ai, hsa-miR-1197, hsa-miR-6781-5p, hsa-miR-4722-5p, hsa-miR-125b-1-3p, hsa-miR-1248,
hsa-miR-3173-5p, hsa-miR-1233-3p, hsa-miR-876-5p, hsa-miR-3185, hsa-miR-6894-5p, hsa-miR-744-5p, hsa-miR-4690-3p, hsa-miR-7-5p, hsa-miR-663a, hsa-miR-449a, hsa-miR-30a-5p, hsa-miR-4436a, hsa-miR-499a-5p, hsa-miR-4732-5p, hsa-miR-5706, hsa-miR-1915-3p, hsa-miR-3937, hsa-miR-548ag, hsa-miR-181c-5p, hsa-miR-4758-3p, hsa-miR-562, hsa-miR-4504, hsa-miR-4668-3p, hsa-miR-2278, hsa-miR-4658,
hsa-miR-1236-3p, hsa-miR-802, hsa-miR-296-5p, hsa-miR-204-3p, hsa-miR-26b-3p, hsa-miR-3622a-5p, hsa-miR-1827, hsa-miR-139-5p, hsa-miR-4786-5p, hsa-miR-548x-3p, hsa-miR-2467-3p, hsa-miR-5590-5p, hsa-miR-449b-5p, hsa-miR-6745, hsa-miR-4742-3p, hsa-miR-6734-5p, hsa-miR-3175, hsa-miR-122-5p, hsa-miR-362-3p, hsa-miR-6768-5p, hsa-miR-4763-3p, hsa-miR-6819-5p, hsa-miR-4719, hsa-miR-3149, hsa-miR-5572,
hsa-miR-6165, hsa-miR-6829-3p, hsa-miR-1251-3p, hsa-miR-4779, hsa-miR-4736, hsa-miR-758-3p, hsa-miR-4716-5p, hsa-miR-3609, hsa-miR-877-3p, hsa-miR-1273h-5p, hsa-miR-4297, hsa-miR-1234-3p, hsa-miR-7978, hsa-miR-3665, hsa-miR-593-5p, hsa-let-7f-2-3p, hsa-miR-520b-3p, hsa-miR-6789-3p, hsa-miR-126-3p, hsa-miR-6737-5p, hsa-miR-4712-3p, hsa-miR-6780b-5p, hsa-miR-548j-3p, hsa-miR-515-5p, hsa-miR-1185-2-3p,
hsa-miR-4999-5p, hsa-miR-4671-3p, hsa-miR-4772-3p, hsa-miR-760, hsa-miR-3139, hsa-miR-6722-3p, hsa-miR-3675-5p, hsa-miR-92a-2-5p, hsa-miR-6841-5p, hsa-miR-146a-5p, hsa-miR-192-5p, hsa-miR-6731-5p, hsa-miR-4517, hsa-miR-18a-3p, hsa-miR-548s, hsa-miR-3155b, hsa-miR-5093, hsa-miR-3928-5p, hsa-miR-4421, hsa-miR-548bb-3p, hsa-miR-6720-5p, hsa-miR-1262, hsa-miR-4695-5p, hsa-miR-767-3p, hsa-miR-203b-3p,
hsa-miR-330-3p, hsa-miR-544b, hsa-miR-675-3p, hsa-miR-4322, hsa-miR-323a-5p, hsa-miR-508-5p, hsa-miR-223-3p, hsa-miR-559, hsa-miR-548h-5p, hsa-miR-5088-3p, hsa-miR-31-5p, hsa-miR-4682, hsa-miR-6847-3p, hsa-miR-4697-5p, hsa-miR-6887-5p, hsa-miR-150-3p, hsa-miR-143-3p, hsa-miR-3934-3p, hsa-miR-654-3p, hsa-miR-6127, hsa-miR-1266-5p, hsa-miR-3918, hsa-miR-19a-3p, hsa-miR-6779-3p, hsa-miR-1537-5p,
hsa-miR-1178-5p, hsa-miR-182-5p, hsa-miR-504-5p, hsa-miR-3616-3p, hsa-miR-4680-3p, hsa-miR-3192-5p, hsa-miR-542-3p, hsa-miR-1914-5p, hsa-miR-589-3p, hsa-miR-30b-3p, hsa-miR-185-3p, hsa-miR-5696, hsa-miR-4728-5p, hsa-miR-1910-3p, hsa-miR-4795-3p, hsa-miR-942-5p, hsa-miR-6769a-5p, hsa-miR-6816-5p, hsa-miR-130a-3p, hsa-miR-6803-3p, hsa-miR-222-3p, hsa-miR-582-5p, hsa-miR-519c-5p, hsa-miR-4282, hsa-miR-135a-5p,
hsa-miR-6789-5p, hsa-miR-548as-5p, hsa-miR-532-5p, hsa-miR-3667-3p, hsa-miR-4681, hsa-miR-199a-5p, hsa-miR-4662a-5p, hsa-miR-22-3p, hsa-miR-483-5p, hsa-miR-193a-3p, hsa-miR-3663-5p, hsa-miR-4314, hsa-miR-20a-5p, hsa-miR-4768-5p, hsa-miR-548f-5p, hsa-miR-4755-5p, hsa-miR-218-5p, hsa-miR-154-3p, hsa-miR-3186-3p, hsa-miR-6749-5p, hsa-miR-590-3p, hsa-miR-3180, hsa-miR-4697-3p, hsa-miR-8060, hsa-miR-29b-1-5p,
hsa-miR-30d-5p, hsa-miR-1321, hsa-miR-6074, hsa-miR-764, hsa-miR-4659b-5p, hsa-miR-519a-5p, hsa-miR-6787-3p, hsa-miR-6753-5p, hsa-miR-6073, hsa-miR-6893-3p, hsa-miR-6803-5p, hsa-miR-1200, hsa-miR-146b-5p, hsa-miR-548ah-5p, hsa-miR-30b-5p, hsa-miR-29c-3p, hsa-miR-1224-3p, hsa-miR-6840-3p, hsa-miR-3199, hsa-miR-6501-5p, hsa-miR-101-3p, hsa-miR-555, hsa-miR-374b-5p, hsa-miR-3929, hsa-miR-331-3p,
hsa-miR-652-3p, hsa-miR-4729, hsa-miR-4455, hsa-miR-3155a, hsa-miR-6858-5p, hsa-miR-4290, hsa-miR-328-5p, hsa-miR-4329, hsa-miR-765, hsa-miR-24-2-5p, hsa-miR-2392, hsa-miR-4278, hsa-miR-6858-3p, hsa-let-7f-5p, hsa-miR-371b-5p, hsa-miR-5000-3p, hsa-miR-4640-5p, hsa-miR-7159-5p, hsa-miR-129-1-3p, hsa-miR-548c-5p, hsa-miR-3182, hsa-miR-3121-3p, hsa-miR-6791-3p, hsa-miR-345-5p, hsa-miR-4720-3p,
hsa-let-7e-5p, hsa-miR-6747-3p, hsa-miR-7110-3p, hsa-miR-4723-5p, hsa-miR-4796-3p, hsa-miR-5571-5p, hsa-miR-10b-5p, hsa-miR-6727-3p, hsa-miR-200a-3p, hsa-miR-4433b-5p, hsa-miR-4646-3p, hsa-miR-4295, hsa-miR-6870-5p, hsa-miR-124-5p, hsa-miR-369-3p, hsa-miR-4711-5p, hsa-miR-500a-5p, hsa-miR-7844-5p, hsa-miR-4478, hsa-miR-8082, hsa-miR-6510-5p, hsa-miR-3671, hsa-miR-7158-5p, hsa-miR-548b-5p, hsa-miR-515-3p,
hsa-miR-1909-3p, hsa-miR-1181, hsa-miR-6824-5p, hsa-miR-142-5p, hsa-miR-506-5p, hsa-miR-3123, hsa-miR-202-5p, hsa-miR-6838-5p, hsa-miR-624-3p, hsa-miR-6842-3p, hsa-miR-4653-3p, hsa-miR-548am-5p, hsa-miR-1290, hsa-miR-6507-3p, hsa-miR-198, hsa-miR-3611, hsa-miR-3178, hsa-miR-154-5p, hsa-miR-503-5p, hsa-miR-302c-3p, hsa-miR-6797-5p, hsa-miR-4641, hsa-miR-5189-3p, hsa-miR-138-5p, hsa-miR-623,
hsa-miR-519b-3p, hsa-miR-6878-5p, hsa-miR-608, hsa-miR-6787-5p, hsa-miR-4434, hsa-miR-4676-5p, hsa-miR-5000-5p, hsa-miR-6797-3p, hsa-miR-875-3p, hsa-miR-4480, hsa-miR-377-3p, hsa-miR-149-5p, hsa-miR-5591-5p, hsa-miR-4251, hsa-miR-570-5p, hsa-miR-125a-3p, hsa-miR-6761-5p, hsa-miR-4650-3p, hsa-miR-526b-5p, hsa-miR-195-5p, hsa-miR-132-3p, hsa-miR-4698, hsa-miR-5681b, hsa-miR-6773-3p, hsa-miR-454-3p,
hsa-miR-7515, hsa-miR-6514-5p, hsa-miR-496, hsa-miR-612, hsa-miR-211-5p, hsa-miR-5692a, hsa-miR-6769a-3p, hsa-miR-3622b-5p, hsa-miR-1227-5p, hsa-miR-378j, hsa-miR-1237-3p, hsa-miR-4649-3p, hsa-miR-145-5p, hsa-miR-4306, hsa-miR-3133, hsa-miR-3678-5p, hsa-miR-6502-3p, hsa-miR-2355-5p, hsa-miR-3187-3p, hsa-miR-4683, hsa-let-7g-5p, hsa-miR-95-3p, hsa-miR-4533, hsa-miR-548h-3p, hsa-miR-3196,
hsa-miR-6886-3p, hsa-miR-6778-5p, hsa-miR-10a-5p, hsa-miR-7106-5p, hsa-miR-519e-5p, hsa-miR-548d-5p, hsa-miR-548ac, hsa-miR-4735-5p, hsa-miR-1273h-3p, hsa-miR-627-3p, hsa-miR-877-5p, hsa-miR-1976, hsa-miR-1324, hsa-miR-4323, hsa-miR-6867-5p, hsa-miR-1972, hsa-miR-4488, hsa-miR-6815-5p, hsa-miR-638, hsa-miR-7161-5p, hsa-miR-8063, hsa-miR-7107-3p, hsa-miR-4701-3p, hsa-miR-133a-5p, hsa-miR-4724-5p,
hsa-miR-4257, hsa-miR-6837-5p, hsa-miR-6511a-5p, hsa-miR-16-5p, hsa-miR-5187-5p, hsa-miR-6848-5p, hsa-miR-922, hsa-miR-3605-5p, hsa-miR-6799-3p, hsa-miR-493-3p, hsa-miR-7845-5p, hsa-miR-548ae-5p, hsa-miR-6726-5p, hsa-let-7a-2-3p, hsa-miR-4254, hsa-miR-3165, hsa-miR-6873-5p, hsa-miR-98-5p, hsa-miR-548y, hsa-miR-6133, hsa-miR-1229-3p, hsa-miR-3681-3p, hsa-miR-618, hsa-miR-4633-3p, hsa-miR-17-5p,
hsa-miR-106a-5p, hsa-miR-1252-3p, hsa-miR-665, hsa-miR-129-5p, hsa-miR-6832-5p, hsa-miR-190a-3p, hsa-miR-5586-3p, hsa-miR-520f-3p, hsa-miR-4793-3p, hsa-miR-6854-5p, hsa-miR-3148, hsa-miR-23b-3p, hsa-miR-6765-5p, hsa-miR-6734-3p, hsa-miR-28-5p, hsa-miR-365a-3p, hsa-miR-219a-2-3p, hsa-miR-6865-5p, hsa-miR-1911-3p, hsa-miR-4691-3p, hsa-miR-6770-5p, hsa-miR-4684-5p, hsa-miR-4657, hsa-miR-505-3p, hsa-miR-605-3p,
hsa-miR-548ae-3p, hsa-miR-337-3p, hsa-miR-4668-5p, hsa-miR-431-5p, hsa-miR-1207-5p, hsa-miR-525-5p, hsa-miR-6749-3p, hsa-miR-7152-3p, hsa-miR-588, hsa-miR-4505, hsa-miR-3163, hsa-miR-7703, hsa-miR-6809-5p, hsa-miR-3689d, hsa-miR-4325, hsa-miR-302d-5p, hsa-miR-6849-3p, hsa-miR-3065-5p, hsa-miR-2355-3p, hsa-miR-641, hsa-miR-155-3p, hsa-miR-206, hsa-miR-493-5p, hsa-miR-6076, hsa-miR-3672,
hsa-miR-6836-3p, hsa-miR-4651, hsa-miR-9500, hsa-miR-363-3p, hsa-miR-30c-1-3p, hsa-miR-126-5p, hsa-miR-548t-5p, hsa-miR-133b, hsa-miR-4756-3p, hsa-miR-1245b-5p, hsa-miR-6822-5p, hsa-miR-152-3p, hsa-miR-2110, hsa-miR-6812-5p, hsa-miR-3617-5p, hsa-miR-216a-5p, hsa-miR-4500, hsa-miR-29a-3p, hsa-miR-548m, hsa-miR-6744-5p, hsa-miR-216b-3p, hsa-miR-6499-3p, hsa-miR-570-3p, hsa-miR-6853-3p, hsa-miR-4769-3p,
hsa-miR-1256, hsa-miR-215-5p, hsa-miR-554, hsa-miR-4709-3p, hsa-miR-5693, hsa-miR-144-5p, hsa-miR-6864-3p, hsa-miR-96-5p, hsa-miR-124-3p, hsa-miR-26a-5p, hsa-miR-8086, hsa-miR-3925-3p, hsa-miR-548ak, hsa-miR-5698, hsa-miR-1185-5p, hsa-miR-6746-5p, hsa-miR-4271, hsa-miR-6874-5p, hsa-miR-3928-3p, hsa-miR-4726-5p, hsa-miR-935, hsa-miR-125b-5p, hsa-miR-4270, hsa-miR-16-2-3p, hsa-miR-153-5p,
hsa-miR-6788-5p, hsa-miR-4749-3p, hsa-miR-3135b, hsa-miR-8071, hsa-miR-151a-5p, hsa-miR-3646, hsa-miR-4695-3p, hsa-miR-2681-5p, hsa-miR-6843-3p, hsa-miR-6736-3p, hsa-miR-5582-5p, hsa-miR-6804-5p, hsa-miR-3688-3p, hsa-miR-1297, hsa-miR-7974, hsa-miR-509-3-5p, hsa-miR-6887-3p, hsa-miR-34b-5p, hsa-miR-6875-3p, hsa-miR-92a-1-5p, hsa-miR-4326, hsa-miR-520d-5p, hsa-miR-486-5p, hsa-miR-1468-3p, hsa-miR-423-5p,
hsa-miR-548i, hsa-miR-4718, hsa-miR-4673, hsa-miR-1255a, hsa-miR-6506-5p, hsa-miR-1277-5p, hsa-miR-9-5p, hsa-miR-640, hsa-miR-8078, hsa-miR-6733-5p, hsa-miR-203a-5p, hsa-miR-3127-5p, hsa-miR-664b-3p, hsa-miR-4803, hsa-miR-302b-3p, hsa-miR-3162-5p, hsa-miR-33a-5p, hsa-miR-320a-3p, hsa-miR-3679-5p, hsa-miR-6759-5p, hsa-miR-548aa, hsa-miR-4291, hsa-miR-379-3p, hsa-miR-513c-3p, hsa-miR-4667-3p,
hsa-miR-3674, hsa-miR-7152-5p, hsa-miR-1247-3p, hsa-miR-6876-5p, hsa-miR-375-3p, hsa-miR-193b-5p, hsa-miR-6828-3p, hsa-miR-657, hsa-miR-6825-5p, hsa-miR-3689b-3p, hsa-miR-4281, hsa-miR-6778-3p, hsa-miR-423-3p, hsa-miR-133a-3p, hsa-miR-938, hsa-miR-5001-3p, hsa-miR-510-3p, hsa-miR-7108-5p, hsa-miR-6765-3p, hsa-miR-3909, hsa-miR-520a-5p, hsa-miR-6512-3p, hsa-miR-6860, hsa-miR-125b-2-3p, hsa-miR-301a-3p,
hsa-miR-548ba, hsa-miR-548w, hsa-miR-23a-3p, hsa-miR-1182, hsa-miR-519b-5p, hsa-miR-545-5p, hsa-miR-6762-3p, hsa-miR-6128, hsa-miR-6802-5p, hsa-miR-103a-3p, hsa-miR-1305, hsa-miR-140-3p, hsa-miR-4518, hsa-miR-6770-3p, hsa-miR-6879-5p, hsa-miR-3606-3p, hsa-miR-410-3p, hsa-miR-575, hsa-miR-4778-3p, hsa-miR-637, hsa-miR-3941, hsa-miR-1286, hsa-miR-6801-5p, hsa-miR-128-3p, hsa-miR-181a-5p,
hsa-miR-6800-3p, hsa-miR-26a-1-3p, hsa-miR-3663-3p, hsa-miR-6764-5p, hsa-miR-6757-5p, hsa-miR-1178-3p, hsa-miR-4804-3p, hsa-miR-107, hsa-miR-298, hsa-miR-523-5p, hsa-miR-5692c, hsa-miR-5683, hsa-miR-410-5p, hsa-miR-607, hsa-miR-34b-3p, hsa-miR-21-5p, hsa-miR-342-3p, hsa-miR-1237-5p, hsa-miR-127-5p, hsa-miR-639, hsa-miR-217-5p, hsa-miR-6784-3p, hsa-miR-34a-5p, hsa-miR-1279, hsa-miR-513b-5p,
hsa-miR-6890-3p, hsa-miR-619-3p, hsa-miR-4487, hsa-miR-6846-5p, hsa-miR-4428, hsa-miR-18a-5p, hsa-miR-378a-5p, hsa-miR-3658, hsa-miR-6882-5p, hsa-miR-183-3p, hsa-miR-5685, hsa-miR-421, hsa-miR-6735-5p, hsa-miR-4685-5p, hsa-miR-4744, hsa-miR-297, hsa-miR-28-3p, hsa-miR-3662, hsa-miR-5692b, hsa-miR-5580-3p, hsa-miR-216a-3p, hsa-miR-3202, hsa-miR-6882-3p, hsa-miR-4253, hsa-miR-6793-5p,
hsa-miR-6756-3p, hsa-miR-144-3p, hsa-miR-520c-5p, hsa-let-7i-5p, hsa-miR-5787, hsa-miR-5003-5p, hsa-miR-6780a-5p, hsa-miR-4694-3p, hsa-miR-150-5p, hsa-miR-302a-3p, hsa-miR-4699-3p, hsa-miR-1260b, hsa-miR-6808-5p, hsa-miR-374a-5p, hsa-miR-5586-5p, hsa-miR-3173-3p, hsa-miR-299-3p, hsa-miR-4693-3p, hsa-miR-3529-3p, hsa-miR-449b-3p, hsa-miR-671-5p, hsa-miR-4516, hsa-miR-548o-5p, hsa-miR-4458, hsa-miR-211-3p,
hsa-miR-567, hsa-miR-939-3p, hsa-miR-586, hsa-miR-30e-5p, hsa-miR-138-2-3p, hsa-miR-518d-5p, hsa-miR-4637, hsa-miR-548a-5p, hsa-miR-7112-5p, hsa-miR-3613-5p, hsa-miR-6831-5p, hsa-miR-4324, hsa-miR-4531, hsa-miR-4747-5p, hsa-miR-7158-3p, hsa-miR-1825, hsa-miR-6802-3p, hsa-miR-4761-5p, hsa-miR-125a-5p, hsa-miR-4672, hsa-miR-4654, hsa-miR-4433a-3p, hsa-miR-8052, hsa-miR-655-3p, hsa-miR-4256,
hsa-miR-3153, hsa-miR-3189-5p, hsa-miR-548bb-5p, hsa-miR-92b-5p, hsa-miR-548ar-5p, hsa-miR-4646-5p, hsa-miR-365b-3p, hsa-miR-204-5p, hsa-miR-6845-5p, hsa-miR-26b-5p, hsa-miR-1285-3p, hsa-miR-1288-5p, hsa-miR-4292, hsa-miR-3614-5p, hsa-miR-548ay-5p, hsa-miR-1250-3p, hsa-miR-1264, hsa-miR-5587-3p, hsa-miR-6856-5p, hsa-miR-4643, hsa-miR-6499-5p, hsa-miR-30c-2-3p, hsa-miR-5193, hsa-miR-128-1-5p, hsa-miR-6081,
hsa-miR-6818-5p, hsa-miR-5008-5p, hsa-miR-4296, hsa-miR-4423-5p, hsa-miR-548at-5p, hsa-miR-4524a-3p, hsa-miR-6804-3p, hsa-miR-30c-5p, hsa-miR-6758-5p, hsa-miR-3659, hsa-miR-4771, hsa-miR-1179, hsa-miR-8084, hsa-miR-93-5p, hsa-miR-4635, hsa-miR-889-5p, hsa-miR-195-3p, hsa-miR-6805-5p, hsa-miR-4689, hsa-miR-642a-3p, hsa-miR-6507-5p, hsa-miR-3652, hsa-miR-548aq-3p, hsa-miR-3690, hsa-miR-766-3p,
hsa-miR-658, hsa-miR-583, hsa-miR-6839-5p, hsa-miR-3127-3p, hsa-miR-34c-3p, hsa-miR-3159, hsa-miR-181b-5p, hsa-miR-27a-3p, hsa-miR-6855-5p, hsa-miR-377-5p, hsa-miR-2277-3p, hsa-miR-4756-5p, hsa-miR-4675, hsa-miR-6769b-5p, hsa-miR-1908-5p, hsa-miR-4645-5p, hsa-miR-578, hsa-miR-1225-3p, hsa-miR-7160-5p, hsa-miR-1296-3p, hsa-miR-6760-5p, hsa-miR-619-5p, hsa-miR-6741-3p, hsa-miR-4755-3p, hsa-miR-7112-3p,
hsa-miR-6756-5p, hsa-miR-191-5p, hsa-miR-548g-5p, hsa-miR-4265, hsa-miR-7856-5p, hsa-miR-885-3p, hsa-miR-199b-5p, hsa-miR-4680-5p, hsa-miR-450a-2-3p, hsa-miR-301b-3p, hsa-miR-661, hsa-miR-4300, hsa-miR-6847-5p, hsa-miR-6721-5p, hsa-miR-302c-5p, hsa-miR-6827-3p, hsa-miR-520c-3p, hsa-miR-6895-3p, hsa-miR-4485-5p, hsa-miR-512-5p, hsa-miR-4769-5p, hsa-miR-6500-3p, hsa-miR-548at-3p, hsa-miR-888-3p, hsa-miR-491-5p,
hsa-miR-616-5p, hsa-miR-676-5p, hsa-miR-4418, hsa-miR-4659b-3p, hsa-miR-505-5p, hsa-miR-1288-3p, hsa-miR-519e-3p, hsa-miR-708-5p, hsa-miR-148b-3p, hsa-miR-1281, hsa-miR-6864-5p, hsa-miR-3660, hsa-miR-4448, hsa-miR-1296-5p, hsa-miR-6083, hsa-miR-5189-5p, hsa-miR-194-3p, hsa-miR-6872-3p, hsa-miR-4446-5p, hsa-miR-1298-5p, hsa-miR-374c-5p, hsa-miR-4775, hsa-miR-296-3p, hsa-miR-5197-5p, hsa-miR-4762-5p,
hsa-miR-32-5p, hsa-miR-576-5p, hsa-miR-519d-3p, hsa-miR-365b-5p, hsa-miR-208a-3p, hsa-miR-1304-5p, hsa-miR-519c-3p, hsa-miR-581, hsa-miR-4537, hsa-miR-4731-5p, hsa-miR-4506, hsa-miR-6129, hsa-miR-485-5p, hsa-miR-25-3p, hsa-miR-4474-5p, hsa-miR-8080, hsa-miR-4753-5p, hsa-miR-106b-5p, hsa-miR-5702, hsa-miR-4260, hsa-miR-452-5p, hsa-miR-744-3p, hsa-miR-613, hsa-miR-4267, hsa-miR-579-3p,
hsa-let-7b-5p, hsa-miR-3927-3p, hsa-miR-6124, hsa-miR-3916, hsa-miR-6799-5p, hsa-miR-3150b-3p, hsa-miR-1184, hsa-miR-544a, hsa-miR-548ab, hsa-miR-595, hsa-miR-548aw, hsa-miR-6827-5p, hsa-miR-6871-3p, hsa-miR-5694, hsa-miR-2115-5p, hsa-miR-550b-3p, hsa-miR-625-5p, hsa-miR-5186, hsa-miR-6732-5p, hsa-miR-185-5p, hsa-miR-6089, hsa-miR-3689a-3p, hsa-miR-6766-5p, hsa-miR-7151-3p, hsa-miR-548as-3p,
hsa-miR-433-3p, hsa-miR-4722-3p, hsa-miR-1255b-5p, hsa-miR-371b-3p, hsa-miR-548am-3p, hsa-miR-212-3p, hsa-miR-8055, hsa-miR-6131, hsa-miR-518c-5p, hsa-miR-6851-5p, hsa-miR-6503-5p, hsa-miR-24-1-5p, hsa-miR-6884-5p, hsa-miR-520a-3p, hsa-miR-558, hsa-miR-548az-5p, hsa-miR-1301-3p, hsa-miR-6798-5p, hsa-miR-635, hsa-miR-4650-5p, hsa-miR-4286, hsa-miR-3130-3p, hsa-miR-561-3p, hsa-miR-5011-5p, hsa-miR-7150,
hsa-miR-203a-3p, hsa-miR-363-5p, hsa-miR-4435, hsa-miR-3686, hsa-miR-142-3p, hsa-miR-5002-3p, hsa-miR-572, hsa-miR-6740-5p, hsa-miR-8085, hsa-miR-522-5p, hsa-miR-4476, hsa-miR-495-5p, hsa-miR-873-3p, hsa-miR-1233-5p, hsa-miR-15b-5p, hsa-miR-548ap-3p, hsa-miR-5196-5p, hsa-miR-196a-3p, hsa-miR-4526, hsa-miR-5581-5p, hsa-miR-548c-3p, hsa-miR-506-3p, hsa-miR-3167, hsa-miR-324-5p, hsa-miR-4774-3p,
hsa-miR-4436b-3p, hsa-miR-3668, hsa-miR-4470, hsa-miR-4527

microRNA set: molecular function activator activity (GO:0140677)
